Organism: Homo sapiens
Source: Comparative Toxicogenomics Database

Marker or mechanism genes (8):
- DNM1L (dynamin 1L): PMID 17460227
- FOXRED1 (FAD dependent oxidoreductase domain containing 1): PMID 20858599
- MT-TL1 (mitochondrially encoded tRNA leucine 1 (UUA/G)): PMID 17018649
- MTRFR (mitochondrial translation release factor in rescue): PMID 20598281
- NDUFS2 (NADH:ubiquinone oxidoreductase core subunit S2): PMID 14729820
- NDUFV2 (NADH:ubiquinone oxidoreductase core subunit V2): PMID 14729820
- SCO2 (synthesis of cytochrome C oxidase 2): PMID 16326995, 23345593
- TMEM70 (transmembrane protein 70): PMID 18953340

Disease: Mitochondrial Encephalomyopathies
Identifier: MESH:D017237
